Organism: Homo sapiens
Source: Harmonizome dataset GWASdb SNP-Phenotype Associations
Set type: phenotype
Association: gene-phenotype associations by manual GWAS curation
Measurement: genetic association by data aggregation from genome-wide association and other genetic association studies

Genes (170):
FGB, FGA, CARINH, IL6R, JMJD1C, NLRP3, DCHS2, FGG, CPS1, CD300LF, CHD9, IRF1, SPPL2A, PLEC, FARP2, MS4A6A, TOMM7, SLC22A4, HGFAC, DIP2B, ERBB4, AFDN, SLC22A5, PCCB, SYNE1,
HDLBP, CNTNAP2, CNTNAP5, HNF4A, CTNNA1, CMTM8, ATP6V0A4, UMODL1, ROBO2, LPP, PHACTR2, C19orf47, TBC1D22A, GCA, IL1RN, MAP3K10, UTP6, SMARCA2, LRRC4C, CEP128, LGI1, SEZ6L, CDH4, AOX2P, FRY,
FARS2, PLCH1, NFIB, KCNQ1, PEX19, COPA, TANGO6, OPCML, LRMDA, BTBD9, FAM184A, AKT2, GUCY1A2, PTPRG, ZRANB1, TPP2, IQSEC1, ZNF423, SPOPL, KAZN, ADCY2, FBN3, PRKG1, DLG3, TLCD4-RWDD3,
FASTKD3, WRNIP1, ANTXR1, PPFIBP2, CUX2, SGIP1, SAXO6, TAOK3, LOC285768, CHN2, TLCD4, MAP6, NEB, RAD50, UVSSA, ADAMTS12, SULT2B1, PEA15, TMEM266, RAP1GAP, SPIRE1, PDE6D, INPP5K, DOCK2, DCAF8,
SV2B, ZFHX4, GPR6, AHCYL2, DSCR8, DISC1, ZC3H18, SLC1A3, RETREG2, NT5C2, FHIT, NWD2, NCALD, SNPH, SP4, NCK2, CSMD1, LRRC28, SRGAP3, RHOBTB1, PTPRD, FGD5, SERINC5, CDH13, BAZ2B,
TM7SF3, CTIF, SMOC1, PAPPA, FMN2, DENND1A, PDLIM4, KCNJ6, BRSK1, S100A7A, RIMS2, MIR9-2HG, SLIT3, ADCY10, DNAAF5, RGS20, ALLC, SYCP1, NCAM2, MECOM, ACSBG2, FSTL4, VAV2, TEX11, ARHGEF37,
IMMT, DHRS4L1, C4orf54, SLFNL1, NCSTN, DRC4, PRKAG2, EDIL3, NRXN3, NECAB2, POU2F1, CRABP1, ITGA9, ADCY8, PABPC1, TENT4A, UNC5CL, GPR139, DBX2, TNN

Set: abnormality of the common coagulation pathway
An abnormality of blood coagulation, common pathway. (Human Phenotype Ontology, HP_0010990)
Link: http://jjwanglab.org/gwasdb/gwasdb2/gwasdb2/go_trait/HP:0010990
